# USP24

Organism: Homo sapiens
Source: miEAA, NPInter mature

microRNAs (3):
hsa-miR-1226-3p, hsa-miR-181b-3p, hsa-miR-193b-3p
